# Chromosome 22q deletion

Organism: Homo sapiens
Source: Enrichr library Rare Diseases GeneRIF Gene Lists
Set type: genes associated with a disease
Resource: https://www.ncbi.nlm.nih.gov/gene/about-generif

Genes (27):
- CDKN2A (cyclin dependent kinase inhibitor 2A)
- KIT (KIT proto-oncogene, receptor tyrosine kinase)
- GSTT1 (glutathione S-transferase theta 1)
- BCR (BCR activator of RhoGEF and GTPase)
- PDGFRA (platelet derived growth factor receptor alpha)
- SMARCB1 (SWI/SNF related BAF chromatin remodeling complex subunit B1)
- MYO18B (myosin XVIIIB)
- ZNF444 (zinc finger protein 444)
- CRKL (CRK like proto-oncogene, adaptor protein)
- CHEK2 (checkpoint kinase 2)
- NF1 (neurofibromin 1)
- KDR (kinase insert domain receptor)
- CCND1 (cyclin D1)
- EGFR (epidermal growth factor receptor)
- MLC1 (modulator of VRAC current 1)
- DUP22Q11.2 (Chromosome 22q11.2 microduplication syndrome)
- TIMP3 (TIMP metallopeptidase inhibitor 3)
- NF2 (NF2, moesin-ezrin-radixin like (MERLIN) tumor suppressor)
- TCL1A (TCL1 family AKT coactivator A)
- EWSR1 (EWS RNA binding protein 1)
- KRAS (KRas proto-oncogene, GTPase)
- SEMA3A (semaphorin 3A)
- SHANK3 (SH3 and multiple ankyrin repeat domains 3)
- TP53 (tumor protein p53)
- MAPK8IP2 (mitogen-activated protein kinase 8 interacting protein 2)
- YAP1 (Yes1 associated transcriptional regulator)
- MEG3 (maternally expressed 3)
